Organism: Mus musculus
Source: MSigDB 2026.2.Mm, Mammalian Phenotype Ontology

Members (12):
- Aldh1a2 (aldehyde dehydrogenase family 1, subfamily A2)
- Efnb2 (ephrin B2)
- Elp1 (elongator complex protein 1)
- Fgfr1 (fibroblast growth factor receptor 1)
- Foxo1 (forkhead box O1)
- Grb2 (growth factor receptor bound protein 2)
- Hif1a (hypoxia inducible factor 1, alpha subunit)
- Med12 (mediator complex subunit 12)
- Med23 (mediator complex subunit 23)
- Mib1 (MIB E3 ubiquitin protein ligase 1)
- Prdm1 (PR domain containing 1, with ZNF domain)
- Tbx1 (T-box 1)

Gene list: MP_ABSENT_SECOND_PHARYNGEAL_ARCH
absence of the structure of the second arch which contributes to the development of the stapes, styloid process, hyoid bone, stylohyoid ligament, muscles of facial expression, stapedius muscle, stylohyoid muscle, and lining of the palatine tonsils
Exact source: MP:0006345
